meiotic sister chromatid cohesion, centromeric
Caenorhabditis elegans, Gene Ontology annotations

The cell cycle process in which centromeres of sister chromatids are joined during meiosis.

Identifier: GO:0051754
Synonyms: centromeric meiotic sister chromatin cohesion; meiotic sister chromatid cohesion at centromere; sister chromatid cohesion at centromere at meiosis I
Parent terms: is a meiotic sister chromatid cohesion; is a centromeric sister chromatid cohesion
Aspect: biological process
Evidence codes: IBA biological aspect of ancestor; IEA electronic annotation

Genes annotated directly (4):
- bub-1 (Mitotic checkpoint serine/threonine-protein kinase bub-1): involved in, IBA
- paa-1 (putative serine/threonine-protein phosphatase PP2A regulatory subunit): involved in, IBA
- pptr-2 (Serine/threonine protein phosphatase 2A regulatory subunit): involved in, IEA
- san-1 (BUB1 N-terminal domain-containing protein): involved in, IBA
